Organism: Caenorhabditis elegans
Source: TransmiR v3, literature

Activated microRNAs (1):
- cel-mir-355: PMID 18794350

Transcription factor: Y38C9A.1
